# abnormality of the heart valves

Organism: Homo sapiens
Source: Harmonizome dataset HPO Gene-Disease Associations
Set type: phenotype
Association: gene-phenotype associations by mapping disease genes to disease phenotypes
Measurement: association by data aggregation

An abnormality of a Cardiac valve. (Human Phenotype Ontology, HP_0001654)

Genes (204):
INVS, PLOD1, CCND2, HCCS, NSDHL, ZEB2, AMMECR1, SCN5A, NRXN1, LTBP2, BRCA2, GUSB, TBL2, TMEM70, COL5A2, GLI3, CHST3, NPHP3, C4A, FANCB, SEMA3E, SHOC2, CRKL, DOCK6, C12orf57,
CBL, CHRNG, HIRA, CHD7, KIF7, UFD1, IRX5, FKTN, GNPTG, GALNS, TNXB, RAF1, SMAD4, RBPJ, NSD2, AKT3, ROR2, DTNA, FANCC, TGFB2, CRYAB, SKI, ESCO2, ADK, IL23R,
TCIRG1, SH2B1, ADAMTSL2, GP1BB, GNPTAB, FANCG, PRDM16, NAA10, FLNA, FANCM, RFC2, SNX10, FBLN5, TAF2, ANK1, COL2A1, CLCN7, CLIP2, KCNE5, GJA1, COL5A1, NOTCH1, FANCA, ARHGAP31, KRAS,
DNASE1L3, FANCD2, ACSL4, ELN, PTPN11, FBN2, ZIC3, EVC, HGD, MYH7, FMR1, TBX1, FBN1, GPC3, PIK3R2, GLA, IGFBP7, NF1, SALL1, SLC29A3, TGFBR1, AGGF1, AIP, MLX, D2HGDH,
BRAF, BCR, FANCI, RAD51C, PRDM5, CCDC22, COX7B, B4GALT7, FANCL, MEFV, COL1A1, ANKS6, GATA4, EHMT1, SMAD3, SNIP1, IDUA, KCNJ8, ADAMTS10, NRAS, GTF2I, POLG, CYP24A1, NELFA, BAZ1B,
BCOR, COMT, STRA6, B3GLCT, SKIC3, SH3PXD2B, RPS6KA3, A2ML1, MAP2K1, HLA-B, GBA1, COL1A2, NOTCH2, ZNF469, PKD1, CBS, PRKAR1A, BRIP1, ACTB, EOGT, ERCC4, AGA, LIMK1, HRAS, EVC2,
KANSL1, NKX2-5, CEP57, G6PC3, GTF2IRD1, PDSS1, IDS, MYH11, MAP2K2, SOS1, B3GALT6, TGFBR2, ANKRD11, TAB2, ABCC6, GABRD, FANCE, MAPK1, PALB2, FOXF1, SLX4, RAB23, WASHC5, STAT4, NR2F2,
KCNAB2, B3GAT3, VWF, FANCF, TLR4, LETM1, ARVCF, IFT122, COL3A1, IL10, ARSB, CCNQ, ABCC9, KAT6B, SLC2A10, RPL26, RIT1, GLB1, PIGL, GATA6, VPS13B, IL12B, LMNA, EFEMP2, TNFSF11,
SMAD6, IL12RB2, NOD2, GDF1

Link: http://compbio.charite.de/hpoweb/showterm?id=HP:0001654
